Organism: Rattus norvegicus
Source: Gene Ontology annotations
Aspect: biological process
Evidence codes: ISO sequence orthology

Genes annotated directly (1):
- Mir181c (microRNA 181c): acts upstream of, ISO | involved in, ISO

GO term: negative regulation of interleukin-7 production
Any process that stops, prevents, or reduces the frequency, rate, or extent of interleukin-7 production.
Identifier: GO:0032716
Synonyms: down regulation of interleukin-7 production; down-regulation of interleukin-7 production; downregulation of interleukin-7 production; negative regulation of IL-7 production
Parent terms: is a negative regulation of cytokine production; is a regulation of interleukin-7 production
Regulates: negatively regulates interleukin-7 production
